microRNA set: glucokinase activity (GO:0004340)
Species: Mus musculus
Database: miEAA, GO Annotations indirect mature

microRNAs (9):
- mmu-miR-181b-5p
- mmu-miR-1969
- mmu-miR-329-3p
- mmu-miR-362-3p
- mmu-miR-384-3p
- mmu-miR-466f-3p
- mmu-miR-466i-3p
- mmu-miR-466m-3p
- mmu-miR-466o-3p
